Organism: Mus musculus
Source: miEAA, GO Annotations indirect mature

microRNAs (9):
mmu-miR-15a-5p, mmu-miR-181a-5p, mmu-miR-185-5p, mmu-miR-340-5p, mmu-miR-3473a, mmu-miR-741-3p, mmu-miR-758-3p, mmu-miR-882, mmu-miR-9-5p

microRNA set: establishment of endoplasmic reticulum localization to postsynapse (GO:0099089)
